Organism: Homo sapiens
Source: miEAA, GO Annotations indirect mature

microRNAs (30):
hsa-miR-34b-3p, hsa-miR-221-5p, hsa-miR-1247-3p, hsa-miR-484, hsa-miR-8073, hsa-miR-320a-3p, hsa-miR-328-3p, hsa-miR-148b-3p, hsa-miR-877-5p, hsa-miR-6500-3p, hsa-miR-4422, hsa-miR-6771-3p, hsa-miR-6801-5p, hsa-miR-26b-5p, hsa-miR-4794, hsa-miR-4768-3p, hsa-miR-877-3p, hsa-miR-3681-3p, hsa-miR-193b-3p, hsa-miR-128-3p, hsa-miR-4786-5p, hsa-miR-216a-3p, hsa-miR-4722-5p, hsa-miR-6165, hsa-miR-664a-5p,
hsa-miR-3614-5p, hsa-miR-4793-5p, hsa-miR-6835-3p, hsa-miR-324-5p, hsa-miR-6502-3p

microRNA set: GDP-mannose biosynthetic process (GO:0009298)
